muscle atrophy (GO:0014889)
Homo sapiens, miEAA, GO Annotations indirect mature

microRNAs (49):
- hsa-let-7a-5p
- hsa-let-7b-5p
- hsa-let-7c-5p
- hsa-let-7d-5p
- hsa-let-7e-5p
- hsa-let-7f-5p
- hsa-let-7g-5p
- hsa-let-7i-5p
- hsa-miR-126-5p
- hsa-miR-1264
- hsa-miR-155-5p
- hsa-miR-192-5p
- hsa-miR-215-5p
- hsa-miR-297
- hsa-miR-3184-3p
- hsa-miR-3677-5p
- hsa-miR-3926
- hsa-miR-3927-3p
- hsa-miR-4257
- hsa-miR-4263
- hsa-miR-4458
- hsa-miR-4460
- hsa-miR-4480
- hsa-miR-4500
- hsa-miR-4727-3p
- hsa-miR-4768-5p
- hsa-miR-548ac
- hsa-miR-548ae-3p
- hsa-miR-548ah-3p
- hsa-miR-548aj-3p
- hsa-miR-548am-3p
- hsa-miR-548aq-3p
- hsa-miR-548bb-3p
- hsa-miR-548d-3p
- hsa-miR-548h-3p
- hsa-miR-548j-3p
- hsa-miR-548s
- hsa-miR-548x-3p
- hsa-miR-548z
- hsa-miR-567
- hsa-miR-6809-3p
- hsa-miR-6830-3p
- hsa-miR-6831-5p
- hsa-miR-6833-3p
- hsa-miR-6845-3p
- hsa-miR-6873-3p
- hsa-miR-8069
- hsa-miR-944
- hsa-miR-98-5p
